Set: PPARG (part 1 of 2)
Species: Homo sapiens
Database: Harmonizome dataset ChEA Transcription Factor Targets
Description: peroxisome proliferator-activated receptor gamma. This gene encodes a member of the peroxisome proliferator-activated receptor (PPAR) subfamily of nuclear receptors. PPARs form heterodimers with retinoid X receptors (RXRs) and these heterodimers regulate transcription of various genes. Three subtypes of PPARs are known: PPAR-alpha, PPAR-delta, and PPAR-gamma. The protein encoded by this gene is PPAR-gamma and is a regulator of adipocyte differentiation. Additionally, PPAR-gamma has been implicated in the pathology of numerous diseases including obesity, diabetes, atherosclerosis and cancer. Alternatively spliced transcript variants that encode different isoforms have been described. [provided by RefSeq, Jul 2008] (NCBI Entrez Gene Database, 5468)
Link: http://www.ncbi.nlm.nih.gov/gene/5468
Set type: transcription factor
Association: target gene-transcription factor associations from low-throughput or high-throughput transcription factor functional studies
Measurement: association by data aggregation

Genes (4432):
SEMA3A, GCC1, LGR4, SLC44A3, INSC, FNDC3A, ATXN10, TMEM184B, LRRN4, ARL2, SMARCA4, ZFAND5, PSMD9, CD93, SLC1A3, TRAPPC9, CAT, DSN1, ENTPD5, HUS1B, ATF7IP, ADCY5, NOLC1, TJP2, BAZ1B,
HOXA7, GARIN1A, GUCY2GP, CD44, APOA1, PDIA5, LRRC59, IRAG1, SH3BP4, SMG1, MTA3, REEP5, ADAMTS2, ANXA6, GPM6A, DDIT3, SLC25A13, CDK10, ADGRF3, GRAMD4, PMFBP1, PKDCC, SLC16A1, SCMH1, DGCR6,
SHLD1, ARHGAP9, ELL, SPATA18, DHX15, ALOX5AP, ANXA5, SMG7, APC, NEGR1, GNL3, TDRD5, EEIG2, FKBP1A, CFAP20, CCNG2, KRTAP11-1, PTGR2, HAUS1, HNRNPL, FANK1, SESN1, RPL37, NXF1, RBM17,
CTU1, HOXA4, RNF19A, CAVIN3, CALD1, PEX26, DSE, CNPPD1, ZFYVE28, QSOX2, PRG4, TIMM29, TNFSF13B, RPRD1B, ARL5A, RNF139, GXYLT1, ALDH1L1, PLET1, ZNF12, ADRA1D, PKD2L2, EDEM1, PLCG1, RAB32,
INTS7, MYRFL, RPN1, MAML1, VAMP8, SRRM1, TP63, ARF1, LHFPL6, CD300LB, RHOBTB1, TBL1XR1, BOC, RGS1, ACYP1, PLIN4, HEATR5A, TDRD7, MFSD11, POLRMT, TACO1, BRAT1, MITD1, MOB2, DFFB,
TMEM131, DTWD1, MAP3K11, BABAM2, PELP1, TRAPPC5, DAPK3, CARF, AGK, MIR802, SH3RF1, FAM220A, JKAMP, NR2F2, HLA-E, PEX3, MTCH2, NIF3L1, WAC, ZNF821, CTBP1, ALDH9A1, SLC25A51, PEMT, HDLBP,
FGFR2, RPL14, HDAC8, CTNNA3, ATG7, EIF3B, PRKD2, MAGOHB, TMEM143, FRRS1L, GPD2, ZFYVE16, VWF, NUS1, TPRA1, POLR3E, RAD1, SOX11, ERGIC3, XBP1, CAPN9, DYRK1A, RPS29, TOB1, TBC1D16,
PPARG, PSMG1, EMC10, ZC3H4, ZNF438, TMEM198, TRIM47, CCDC68, VRK2, CAV1, OSBPL10, SOS1, ABCB10, FGF7, DKK3, EPGN, CDCA7L, ELOVL5, ERGIC1, NEUROG1, TERF2IP, PROSER2, MIR324, OTUD7B, MYBL1,
MTG1, PTGFRN, SLC30A2, IDO2, GARIN4, HOXA2, SLC22A3, RRM1, PIK3CG, SORBS2, HAS2-AS1, ARHGAP39, NHSL3, GADD45G, RANGAP1, MTHFD2L, RPLP2, CCN1, TMEM65, ADRB1, ACTR5, HTR7, RAPSN, LAMA4, BCL9L,
FOXJ2, COMMD2, PDGFC, CFAP36, ITPR1, ERC1, TMEM68, KLHDC10, GRHPR, SOD1, GPRC5B, LYRM1, SH3BP1, SPDL1, RASSF10, EXOC4, GMEB1, ATG2A, KIF27, PDK4, AKR7A2, INTS12, TAF5L, RTP3, CD36,
SYAP1, CLEC2D, HASPIN, NR3C1, MRPL54, PTK2, ATP6V1E1, GRHL1, PFKFB3, PSMB4, CXCR5, DRC8, ASF1B, LARP1, SLC8B1, MRPL44, TAF9, SLC22A14, SLC26A11, PPM1G, FNDC3B, NDUFB10, KLF15, PABIR1, CHST11,
ATF4, CHCHD4, XPO5, WIPF2, STAT5A, GNAS, ATG16L1, NDUFB9, PET117, PRR14, AFAP1, LYST, IFNB1, GRAMD1B, PATL1, CDKN2D, PRICKLE1, MED11, ACTG2, MDFIC, ARID1B, MARK2, KNL1, ATL2, PUS10,
RNASE4, DIP2B, DCAF8, DDR2, DHODH, PRMT5, CDC42EP4, MEMO1, WLS, PALLD, EMILIN1, NOL7, DNAJC17, NCK2, NUCLEOLIN, MARVELD1, GJC2, BOD1L1, DNAJA3, ARIH1, TNIP1, HMOX1, JAGN1, HSD17B2, PLEKHA8,
CCDC71L, MYPOP, RTN4RL2, MAP7, HILPDA, UQCRQ, FRAT1, KDM5C, TRMT44, AKAIN1, MNAT1, TTLL7, UVSSA, IBA57, CCN2, UBASH3B, ETFA, S100A16, LMO4, ULK2, RFTN2, PRIM1, STAM2, TNIP3, RPL34,
ASPNAT, ADCY9, TMEM201, RND1, SLC2A1, ADAMTS4, FAM8A1, PRR13, GART, MRPL32, CLIP2, LOC152586, IGF2BP3, CIAPIN1, MIR30A, ACO1, ATXN7L1, PRKAG2, IRF2, NDUFS6, CLASP1, KLF11, ARHGAP18, FAM120B, MIR129-1,
ARHGEF40, COX5A, GADD45A, MTARC2, CHD9, RAPGEF2, CXCL5, TBC1D31, PVT1, METTL24, TRUB2, CHIC2, GPD1, TOMM70, RBM18, PPP1R18, BAP1, AMN1, LPAR3, RASA3, TMEM176A, ACO2, MSL2, KIF1A, RRP9,
SP1, UBE2G1, HSPA12A, PAN3, MMD, CFAP410, WDR7, ZCCHC10, MIR145, KIFC3, CYGB, DCTN5, TTLL5, CLDN10, ZMIZ1, MADD, C1orf35, CFAP91, ADGRE5, LTBP3, OSBPL5, ZRANB1, RNLS, PRPF39, EIF2AK4,
CLXN, CNN2, EEA1, SYNJ2BP, SCARB2, GOLGA2, SPACA1, LIN7A, SIK3, DHX40, ASH1L, ARHGAP24, WBP4, STOML2, DESI1, PANK3, SLC37A3, RUSF1, ZNF706, PPM1L, XPNPEP1, ERC2, LCLAT1, TANGO6, MIR222,
DRC10, KDM5A, GSTA4, ABCC5, MAGI3, CD109, IFNG, ARMC12, EIF4E2, STX8, SH3TC2, AMDHD2, BACE1, SEC24C, UCHL5, FZD7, TNS2, SYT13, CPN2, EEF1G, MAP3K4, MYRIP, GPATCH11, SCD5, EHHADH,
FGF10, SAP18, TIGD2, MRGBP, CNTLN, HCFC1R1, KIF23, MRPL21, ATP10B, SYNPO2, NFIB, CFAP97, PEX14, RTTN, CCR3, TLK1, EPHX1, EIF5A, YBX3, GAS1, MYT1, FSTL1, C8orf34, NOCT, POLR3K,
BCL2L13, EOGT, CASP2, RPIA, UGT1A1, FCRL3, FSTL4, ADGRG1, RBP7, SLAMF9, RGS16, ELK4, COL23A1, ETS1, STIM1, BAZ2A, MIR142, ITGA3, TICAM2, MRPS18A, CREBL2, JAKMIP3, NOTCH1, RNF149, CAMK2D,
TRIL, WDFY1, ACTN4, CCDC110, SMG9, AKR1D1, CAND1, ARHGAP11A, AP1AR, ASPRV1, HERC4, ZFR, CCDC97, CCT5, EPHA6, LDOC1, CEP20, TRIM32, CYLC2, EGFL7, COQ3, HDC, DBT, MOSPD3, B3GNT2,
ADAM21, NARF, FADS2, TTC39A, HMG20A, HNRNPA3, CENPO, TAGLN2, CCND2, CDK1, PCDH7, TRABD2B, SVIL, SUCLG1, GPX4, RABGAP1, COPB1, SLC12A8, LYPD6B, PKNOX1, VPS52, IL2RA, PAPSS1, TOX, PLCE1,
TONSL, GUF1, GINS4, KLHL5, HNRNPU, PPP2R1B, TNFAIP8, MIR582, SOST, ACAD10, EEF1AKMT2, SH3PXD2A, BRK1, FAM20B, COL6A2, SRSF1, MTMR10, ECHDC2, HMGN1, PSMB6, TLCD3B, GMCL1, CAVIN2, AARS1, PM20D1,
RCN1, PARK7, TANK, FAM13A, RAP1A, PRKCE, ACVR2A, NAV1, ATCAY, DYNLT1, CCDC127, RPL5, RC3H1, PTK2B, MICAL3, CLEC11A, ARK2N, COMMD9, MOGAT1, COL1A2, DYNLRB1, DR1, PECAM1, ARHGEF10, MYH9,
STARD13, CH25H, CHMP5, CORO2B, TAF15, AACS, SUFU, FKBPL, RASL11B, BLTP3A, FAM50B, ANKRD11, PCDH18, G6PC1, RETREG3, C8orf58, TKTL2, ITPK1, MRPL15, PLEK2, SLC38A3, TAX1BP1, RAB37, ANP32E, AGA,
FUBP1, ANKRD24, POLR2E, DCTN6, NFKBIZ, TMPRSS11E, SLC22A16, ARRDC1, CEP295NL, GP5, ERLIN1, TMEM64, MAST1, NRBF2, AIFM1, CARNS1, SARDH, EIF4ENIF1, PRRX1, VPS26B, FAM169BP, ZMYND8, CEBPG, AK5, SLC25A33,
SMAD2, GALNT12, CCL8, STAG1, ADCK2, KLF7, AADACL4, HEG1, NDUFAF1, DNAJB6, NOL4L, LSM6, ID4, PRP4K, IFNAR1, APLP2, PAG1, MFSD1, SNAPIN, PLAAT1, MIPOL1, ARMCX1, CLK4, SYS1, NNMT,
TINF2, INSR, RBPJ, DAPK1, TSLIG1, DENND10, ATG101, H1-8, CD69, UTRN, UBIAD1, RAB17, PKN3, KLF2, GNA14, SGMS1, SCRT1, AGFG1, NR6A1, STIL, MUSK, CCN5, PLCB1, SPOP, ASCC2,
TLDC2, ALG8, PTBP1, PTGR3, MIR1-2, SIRAL1, WDR86, SLC52A1, COQ5, RAB12, GNPAT, SLC35B3, ALDH18A1, SRGN, ITGA7, HRH4, MBTD1, CHMP3, SPPL2A, CSNK1G2, ATE1, CLP1, MRPL34, USP2, EEF2,
CRYBA4, TMEM11, PCDH19, HCAR2, ADAMTS7, NUP50, TSSK1B, SPRING1, CD300LD, MORN4, BICRA, PSTK, MAST4, FOXS1, ECH1, SAMHD1, SLC9D1, RREB1, ZSCAN10, IRS2, ELMOD3, SORCS2, SEPTIN10, ZNF23, THG1L,
METRNL, EIF2B3, ASB4, FAM110C, PGM5, DUOX2, SERTAD2, ESCO1, TAFA3, IFT140, RIPK2, H6PD, MAN1B1, POR, HTRA3, FOXP1, GTF2H4, PBX2, ACSM3, RAB26, OR2V2, MEIS2, BDNF, SPAG4, DHX8,
PDCL3, SSBP2, SLC4A1, CSNK2A2, TCIM, LHFPL2, RCBTB1, GALNT6, DNMT3A, HSD17B10, KCNK6, PARP9, PALM2AKAP2, ACOX1, RANBP1, TNFAIP3, CAMP, TWF2, FAM209B, NIPSNAP2, ZCWPW1, CAMK1G, IRAK2, ARPC4, MGA,
KNSTRN, DLGAP4, RAPGEF1, C1QB, C2CD5, PCGF5, NAA40, DYRK2, HAT1, NAT2, IFT56, ZNF267, ZHX1, GMDS, SHB, ATG10, NOM1, SGTB, SAP130, BRD7, NNAT, ZBTB20, KCNC2, PNPLA2, PGAM1,
PABPC1, PECR, GABARAPL1, DGAT1, ILF2, SAE1, ZNF423, CLDN20, PTX3, BBX, MLXIP, MIF4GD, MKKS, JUN, GRK5, UBAP1, RAB11FIP1, MPRIP, HMGB1, BICD1, HSPH1, ESM1, H3-3B, SLC20A1, SCARB1,
WNT11, LARP7, HACD2, TENT2, ALDH3A1, SLC66A3, CXCL12, SKP1, PDRG1, MET, UPK3A, MYC, FNDC7, ERN1, DDI2, CRBN, TRIM44, VAV2, ZNHIT3, MIR21, CDCA3, RAD23A, ZBTB10, SMURF2, FGGY,
RPLP1, DDX42, ZC3HC1, SEC24B, EPSTI1, PPM1A, CYCS, PLA2G4B, RETN, CLDN4, SSPN, OSBPL9, AGMAT, KIF18A, NDUFS7, AFG1L, CIPC, MARCKS, EIF3E, KDM3A, FAM107B, SDCCAG8, TATDN3, POLR2B, PAXBP1,
RTKN2, ARID5B, RAB33B, PRDM13, LASP1, LPP, CDO1, LRP4, TXNDC12, GFPT1, CYP4A11, ACER2, COX14, SLC35A5, PML, BCAR1, ADH4, AARSD1, PFKFB1, LOC285423, N4BP2, STK38L, ZBTB41, NEK6, THUMPD1,
RARS2, RTF2, TBP, SUPT6H, NAT1, ENPP5, SNRNP70, PPP1CB, SLC38A1, BTG1, PLEKHM1, DAP3, CSDC2, ECE1, OR56B4, CDKN2A, NCOA4, ATP10A, PDLIM5, ABCG1, KICS2, GALNT9, ZBTB14, DCUN1D5, MTOR,
PITRM1, S100A11, IRF2BPL, WWTR1, CCDC92, FDX1, FOXN2, TEAD1, MPP7, S100A10, NUP214, GTF3C5, CCDC88A, RERE, LGALSL, PLPP7, PRR5L, WDHD1, FGD4, VSTM5, CCDC171, GALE, RANBP6, ARPP19, POLQ,
ACAA1, B3GNT1, BIRC6, MBTPS1, CAMSAP2, ZGRF1, S100A1, KLHDC7A, RETSAT, PDP2, MCM4, POLR3GL, CNOT9, YIPF6, SGO1, ZNF462, FBXO42, UBE4A, RAB31, SNTA1, COX20, CNNM2, RAB35, GJA10, FAM20C,
VWA8, TUT1, MUC13, PARP11, DDX28, GTF2F1, SLX4IP, RHOU, RTL3, SLC7A1, C4orf46, PPP4R3A, YPEL5, UCP3, SNORD104, DTX3L, EXOSC2, RNF24, HMGN5, NDST3, CDT1, LMAN2L, LY75, THEM4, SACS,
GSDMD, PFN2, ARNT2, PDE3B, D2HGDH, CD68, AQP7, RASAL2, NPAT, ATXN2, MBLAC1, MMP19, INTS13, HELT, ZCRB1, SOD3, ZNF449, IDH1, CD200, PDE6B, GPR137C, AAR2, PWWP2B, ATP8B2, MVD,
MED4, FILIP1L, LYPD1, SPSB2, MIR598, SLC45A1, VPS35L, ARPC1A, PINK1, ANKRD44, IGSF10, PLEKHG6, GNG2, MAP3K3, KLHL42, CBX5, KANSL1, RNF13, OGFOD2, TSLIG3A, IL17RC, ATOH8, BHLHE41, ZFAND6, NUDT5,
PTPRU, CD164, TMBIM1, A4GALT, NBR1, MUSTN1, ABCA3, HACD4, PXT1, CCDC6, ASAP1, PODN, SLC1A5, ATL3, PHOX2B, NPNT, NXPH1, ADRB3, SLC35E4, LUC7L, TOR1B, HEATR5B, HHIPL1, SMG5, EDAR,
RANBP10, ARL5C, ZNF326, BTD, UNG, NMU, HIRA, TRMT10A, HNRNPK, YLPM1, KAT2B, SHOX2, NRF1, THUMPD3, RAB5A, MTDH, CORO1B, MBD6, FAR2, MTHFD1L, RAB11FIP5, PHB2, HACL2, FADS3, INVS,
TOP2A, ROPN1L, CCT6B, NCALD, TRAM2, PDE1A, PMPCB, BUB1B, ZZZ3, SNAP91, BZW1, BMP8A, MORF4L1, LIX1, VCPKMT, RPS14, PALM, IRAK1BP1, CYP26B1, ACTL7B, HSD17B13, NOVA1, PXYLP1, WDR91, CCDC57,
PDSS1, TMEM115, TM9SF3, ACOT7, SH3GLB2, TMX3, VGLL4, SMIM7, SNRNP35, ETFBKMT, CPSF2, GAP43, ABCD2, PTAR1, POLE3, UCP1, CCDC167, MTMR4, PLEKHG2, CCDC122, KAT14, LCORL, CNIH4, WDR59, NOC4L,
DENND1B, ZNF655, PARD3, PRKDC, NRP1, BLOC1S3, UTP14C, ACTB, SEMA4F, OVOS2P, PDZRN3, C15orf40, LAMTOR5, GALNT18, LAMA2, TRIOBP, PPP2R3C, AGT, TAX1BP3, MED13L, TSFM, STX6, MBNL2, LMLN, PEX1,
CKS1B, NPR3, LOC81691, ZC3H12A, LOC101928761, PATJ, GALNS, DOCK9, RPL18, C1GALT1, TIMM17A, MED27, STMND1, LIG4, VPS26C, ZNF703, RFC1, YWHAQ, SUCNR1, ALDH7A1, RHOB, MMP23B, TJAP1, CREM, IRGQ,
ARHGAP40, HNRNPH3, BHLHE40, RYBP, OPA1, LRRC8C, LPL, RAD21, SNORD111, CLEC10A, YWHAG, DYSF, INHBB, ATP5MC2, ETFDH, TMPRSS2, LTC4S, TSNAX, SMIM14, TMEM183A, MAPK6, TRIP11, SP3, CMBL, NUP107,
ASRGL1, DAO, DPY30, CBX4, LIN52, SYNGR1, CACNG7, RABEP1, UTP3, CASP8, SEC24D, TUBD1, KALRN, SNHG9, CCDC91, SYT12, NPL, LUC7L2, CREB3L2, RABGAP1L, GATB, HES7, CCL3, DEPTOR, PCK1,
SLC6A6, SLC5A6, SLC18A1, GALK2, KATNBL1, LPIN1, VSIR, FAT3, SLC25A1, CSTF3, FOSL1, PPTC7, ACAA2, TREX2, LENG9, TRIM29, BTC, RILPL2, KYAT3, CLPTM1L, CDKN2B, ACADS, LAMB1, MAP4K4, LY86,
TMEM147, FAM53B, GSTO1, YWHAB, FBXO21, PSMA5, TMEM278, SERBP1, RALGAPA2, CLEC4D, PLBD1, VAPB, COX8C, TTLL9, AKR1E2, F11R, YARS2, MOB3A, PPP4R3B, FNTB, CLDN15, MAP3K14, WBP2, SULT1A1, SLC15A3,
PARP16, MPST, TMEM106B, TPR, MYT1L, NAA50, KCNQ4, XCL1, SPEF1, CCDC28A, SPG7, BPGM, TMEM218, TNFRSF8, GORAB, NTNG1, CTSL, RFLNA, CDIPT, IDI1, RBM15, SAFB2, BRD4, SLC49A4, FBXL18,
CHCHD6, MCRIP2, FBH1, ID2, SIPA1L2, AOC3, ADM, AFF3, MEGF9, AP1G1, SLC25A5, PEX11G, PIK3AP1, ASB15, KRT79, SPATC1, DCP1B, FOLR1, POLH, CIDEC, KAZALD1, CACYBP, ENC1, HEXIM1, SUN3,
ECHDC1, PPDPF, FLYWCH1, PPA1, BBOX1, PTGS1, CARS2, FUNDC2, COIL, HDHD3, PAK1, TCF4, STX16, RAB44, TIA1, SRD5A1, TTYH2, CCBE1, TLE1, MYBPC1, BNC1, USP8, LMTK1, HADHB, TPGS1,
ANGPTL4, MYNN, ZC3H6, ST3GAL1, CACNA1S, NQO1, ELMO2, TMEM186, AREL1, LIMS2, PSMB10, LHX8, SPATA22, RBL2, PRND, SMURF1, CDK14, TAFA2, HPCAL1, CYP1B1, TRIM25, TMEM106A, CDH26, TEKT5, IFITM2,
MIR204, DNAJB7, IRS1, CCNL2, PCDHAC2, NUP54, ZFP36L2, SRSF7, C1QTNF3, AXL, STAU2, SPTLC2, EEPD1, CLN8, FGF2, RBMX, ENO2, PSMC2, MACO1, KIZ, EML5, LEO1, KCTD20, NR2C2, GMPS,
OR13A1, ROCK1, VRK1, F3, SPECC1L, DAP, POMT1, SLC28A2, UGT1A6, COL5A1, UHMK1, KLRB1, ITLN1, PIGM, RRM2, GATAD2A, HECTD2, TMEM126B, DYNC1LI1, POLR1H, UBC, IGF2BP2, HES1, AGPAT4, ARHGAP21,
PAM, KNG1, GPT, FZD4, AHCYL2, TEKT3, OIT3, DHRS7B, INTS10, EEF1A1, SLC24A4, RDM1, BCO2, MYH10, COL4A5, LTA4H, MPDZ, TMEM39A, NOL11, HCFC1, MCM2, MRPL46, STX11, CCT3, TMEM179,
PNPLA6, DENR, GPR155, BCL6, SFI1, ATP6V1C1, HP1BP3, PREB, FLRT3, MYOM3, NFAT5, CST3, PTPN2, POLR3F, GPAT3, CLASP2, MAN2A1, PDHX, FNBP1, LIN9, RAC1, CPN1, FST, ST6GALNAC2, POFUT3,
FSD1L, ZBTB21, ALDH1A2, CXCR6, CNBP, DUSP5, TMEM86A, TGIF1, ANGPT1, NLRC5, CAPG, TRIT1, CLEC4F, FASN, DLD, SUPT3H, POLG2, PCIF1, CBR1, CDIP1, BOLA1, ZFYVE1, SH3YL1, MRM1, JUNB,
PPP1R3G, JAZF1, ANGPTL7, PANX3, ARHGEF37, CALU, STX12, ANKRD37, PHGDH, MRPL17, KLF4, UBE2C, PPP1R10, HERC2, TMEM170A, MEAK7, HOMER3, SENP5, CWC22, NDRG3, BCL2L10, CATSPERH, HPSE2, CHCHD3, ATP5PO,
YJU2, RIOK2, CYYR1, PPARGC1A, APMAP, BCL2L11, NR4A3, MRPL53, AFF1, SYNJ2, SGMS2, GMNN, RNF135, BRD2, EARS2, L3MBTL1, LARP4B, SPATS2, IQCC, RND3, BDP1, EID1, TEAD4, RDH8, ALG14,
ABLIM1, PAQR9, MAD2L1, TAMM41, PRELP, PRMT2IP, HEXIM2, MYL4, CELF2, DIAPH1, ATP5MC3, ASCC1, RAPGEF6, TNS3, ZC3H14, PREX2, MSH6, KCTD7, ATP6V0E2, PCSK4, ADH5, RTN3, BCKDHB, CD300E, CORO6,
TBPL1, BNIP1, KIF13B, DYTN, MDM2, AP4S1, TIMCC, ARTN, GGTA1P, TRIM23, MLST8, DNAJC11, ZMAT5, FBF1, GNA12, STX1B, AVEN, DENND2B, C12orf60, UPF1, CRYGD, MOB1B, ANO10, MLLT3, CHST13,
EHD1, MPC1, RBMS3, IL17RE, CHST3, RDH14, ATP6V1G3, YBX2, JCAD, ROBO1, SRSF5, KDM7A, INCENP, GSDME, SBNO2, KIF16B, ZBED4, IMMT, MRPL33, OPRL1, KPNB1, FOXD1, MZT2B, RPL6, ADHFE1,
DCLK1, MGST2, SRD5A2, R3HDM1, ABHD18, GRXCR2, PPM1H, OTUD3, CENPP, CES4A, CFDP1, PROK2, MASP1, GGA3, SYDE2, RPS19, CAPRIN1, BTBD2, SNX18, CKB, ARFGAP2, TMOD3, LITAF, GARIN5A, C11orf68,
POLR1A, MESP1, LMNB2, GOLGA4, FABP4, DERL1, CEP120, VPS72, RASL11A, SMYD3, ATP1A4, TIMP3, GTF3C1, KCNQ1OT1, DNAJC19, LYPLA1, MYLK2, BANF2, EHMT1, PLK1, ARHGEF11, LRP1, IRX3, NELFA, COQ9,
ADCY10, NUFIP2, URGCP, PTPN12, IFT38, INMT, PPP1R3D, NAGK, AFG3L1P, PMCH, MTPAP, SLC25A30, SUSD6, PRSS35, GPR88, RIN1, GOT2, KLHDC8A, PRKAA1, FBP1, MIR139, RCE1, SIX1, TTL, SHISA5,
ACP1, CIMAP1C, TMEM135, EPC1, CARS1, GLIPR2, EMC4, QPCTL, CD6, DDX5, SEMA3C, LDHA, CELF1, HCRT, HSP90AA1, ACAD9, MOK, ZNF638, TULP4, LCK, KLF3, TBC1D13, COL4A4, HELLS, HYAL2,
PTPN1, GDPD2, WDR89, FMNL3, CAPN3, COMMD5, ADH7, ISCU, NEAT1, CDKN1A, VPS25, FAM120A, SAG, MYL12B, UGT2B7, ENTPD6, EIF4E3, TNKS2, STYXL1, KARS1, CPSF6, GBP5, GTF3C3, TMEM134, SPP1,
WDR70, KLHDC1, C1D, GOLGA7, PCGF1, IGFALS, COPS8, GABBR2, CDC42, USP33, WDR25, ABHD5, RHOF, GTF2F2, FRMD8, KCNA7, LNX1, SNX29, SURF2, SLC45A4, FGD6, PEG10, FCGRT, EPB41L4A, MRPL30,
KLHL2, ZKSCAN3, KCNK3, SMC5, KDSR, RNF222, MRPL43, MED8, SLC39A10, SPOUT1, FBXW8, ARID2, ZNF443, ATP1A2, ARSB, RFXANK, SUSD1, SON, UQCRH, FAM110B, NRIP1, CD82, TEKT2, SMAD4, CGGBP1,
ACP6, SPATA4, TECTB, SLC2A13, EEF2K, SCLT1, TMEM43, CPT1A, GLDC, EIF1AX, KATNIP, MUL1, SLC14A2, GOT1, ADRM1, CTH, RPS6KB1, TTLL10, BAZ2B, WDR41, TRPV1, MAGEB3, FCF1, VPS13B, KIF21A,
SF3B3, SLC22A20P, KBTBD11, NSMAF, APP, SART3, FBXO36, MORC3, PIM3, SECISBP2L, CALHM6, MST1, SFTPB, GLG1, SDCBP, RBFOX2, DDX39A, POLE4, XPC, SMAD6, RAB20, PLTP, SLC25A25, ZNF32, MRPS23,
RAD50, TOMM6, LARGE1, PIGV, RTL5, FZD2, CCT8, PITPNB, LRRC36, TMEM72, PBX1, SEMA3F, FASTKD3, SLC22A2, DHCR7, CRYAA, PPP2R2D, CDC6, TCF7L1, ZFAT, CISH, IL6R, TMA7, IQSEC1, RNU12,
PTRH2, GNAT3, ZNF281, BCL2L1, NDUFS4, REC114, MACROH2A1, ANKRD17, EMC7, TNPO1, PRSS22, THBS2, CCSER2, SACK1F, IFT27, SERPINE1, FAM227A, DYNC2I2, NT5E, PEX2, EEF1E1, NALF1, ZNF516, SNHG10, ZFP90,
ADGRL3, PHLDA1, MSTO1, SH2D3C, ALDOA, RDH16, CASTOR2, KRAS, PAICS, NUP205, PUS3, SH3GLB1, UTS2R, CSTPP1, LRCH1, TM9SF2, TCTN2, PDS5A, MIR23A, ATP5F1A, ACBD5, NADK, HSDL2, BATF3, SETD4,
PBRM1, TBC1D9, TBC1D4, GSR, TMCC3, MYL10, TIMM21, SPICE1, STRAP, CYB5R3, ZNF563, PIF1, CHAD, POLR1C, SPR, ARHGEF28, ADCY7, TCHP, RPL31, VTI1A, LY9, EBF2, ATP8B1, ERF, VAC14,
SCD, IFNAR2, DDHD2, ARL8B, ID1, ALKBH5, NIBAN1, KLF10, TMEM106C, MLYCD, TMEM242, SARAF, CEP170, SCP2, ARCN1, PRDM11, ZYG11A, GCHFR, DLX2, SCEL, CCDC54, RUNX2, MTF2, COX11, TRA2B,
TUBA1C, EIF3A, WDR4, CCR2, WIZ, PHLPP1, MSRA, MGST3, PDCL2, ETS2, KCNN1, CCNT1, ANKS1A, TCP11, HSPA13, SORBS1, TNS1, MIR26B, CXCL9, AMT, TPRG1, RHO, DGKD, TOP2B, PALMD,
TLL1, APOBEC4, MGLL, GRB2, KCTD2, IFNA13, ADGRA2, RMDN2, ACAD8, RAD51B, SOD2, ATP6V0E1, IL17F, XXYLT1, EIF2B2, B3GNT4, CAV2, SLC33A1, PICALM, FADS1, C9orf40, TNIK, SP140, UBE2Q1, FKBP5,
FAT4, KLHDC9, MIMS1, MAPKBP1, C11orf86, USP48, TMIGD1, EMC6, SETD5, NR1H3, C3, SENP3, SLC35B1, EBF1, HDHD5, SERINC3, TESMIN, NAT10, PAFAH2, CFI, GCSH, TEX44, SBK2, CSDE1, CANX,
ADD1, PLEKHO2, GARRE1, NPC1, TSPAN33, ANO6, LEKR1, ENOX1, AZIN1, MLPH, SLC22A1, BCAT1, ZBTB34, BIN3, CD81, SRF, WNT8B, STK10, NUDT1, TBCD, VSTM2L, FABP9, TWIST1, ATG5, MTHFSD,
EDC4, YTHDF1, SYNPO, NOS3, ECI1, FKBP10, FZD1, POLR1E, RAB19, CEBPB, RMI1, TRMT2A, TRAPPC13, SLC22A23, LIPC, PSAP, FBXO16, EPS8, PGM1, ACE, HEATR3, CNTNAP2, RNF180, CD244, ELP6,
SGK1, AP3S1, MRPL45, MLANA, NTMT2, ALS2, CHRNE, ANKH, ISOC2, ABCE1, SLC8A1, FFAR4, PKD1L2, OCLN, ERCC5, DST, CD47, MRPL9, MNT, TSEN54, TMBIM6, DNTTIP1, SEC22A, GRAMD1A, MAU2,
NUF2, BMAL2, ABCD3, CDC42BPB, RIMS4, CCDC59, NT5C2, RABL6, LSM7, EPCIP, EIF4A2, SNAP47, ACADL, CDHR2, HSPA4L, MINK1, DNAJC7, IMPA1, EIF5B, SNORD73B, BFAR, AMOTL1, ATP6V0A4, MAF, YWHAZ
